MIRTAZAPINE
Homo sapiens, Enrichr library DGIdb Drug Targets 2024

Set type: protein targets of a drug or compound
Resource: https://dgidb.org/

Genes (12):
ADRA2A, ADRA2B, ADRA2C, CYP2C19, CYP2C9, CYP2D6, HTR1A, HTR2A, HTR2C, HTR3A, LEP, SLC2A4
